Regulator: mmu-miR-340-3p
Species: Mus musculus
Database: RegNetwork

Targets (114):
- A530064D06Rik
- Abcc12 (ATP-binding cassette, sub-family C member 12)
- Adamts19 (ADAM metallopeptidase with thrombospondin type 1 motif 19)
- Adrb3 (adrenergic receptor, beta 3)
- Agrp (agouti related neuropeptide)
- Arhgef40 (Rho guanine nucleotide exchange factor 40)
- Armc2 (armadillo repeat containing 2)
- Arpp21 (cyclic AMP-regulated phosphoprotein, 21)
- Atxn1l (ataxin 1-like)
- Atxn2l (ataxin 2-like)
- Atxn7l3 (ataxin 7-like 3)
- BC055111
- Bicd2 (BICD cargo adaptor 2)
- Blcap (bladder cancer associated protein)
- Cap1 (cyclase associated actin cytoskeleton regulatory protein 1)
- Carf (calcium response factor)
- Ccar1 (cell division cycle and apoptosis regulator 1)
- Cd2ap (CD2-associated protein)
- Celf2 (CUGBP, Elav-like family member 2)
- Chkb (choline kinase beta)
- Cnot6l (CCR4-NOT transcription complex, subunit 6-like)
- Col26a1 (collagen, type XXVI, alpha 1)
- Commd8 (COMM domain containing 8)
- Coro1b (coronin, actin binding protein 1B)
- Crebzf (CREB/ATF bZIP transcription factor)
- Csgalnact1 (chondroitin sulfate N-acetylgalactosaminyltransferase 1)
- Ctnnb1 (catenin beta 1)
- Cwc27 (CWC27 spliceosome-associated protein)
- Dcaf8 (DDB1 and CUL4 associated factor 8)
- Diablo (diablo, IAP-binding mitochondrial protein)
- Dusp13
- Fam120c (family with sequence similarity 120, member C)
- Fgfbp3 (fibroblast growth factor binding protein 3)
- Fkbp1b (FK506 binding protein 1b)
- Fmnl2 (formin-like 2)
- Frmd6 (FERM domain containing 6)
- Fubp3 (far upstream element (FUSE) binding protein 3)
- Fzr1 (fizzy and cell division cycle 20 related 1)
- Ggnbp2 (gametogenetin binding protein 2)
- Glipr2 (GLI pathogenesis-related 2)
- Gm5084 (predicted gene 5084)
- Gpsm3 (G-protein signalling modulator 3 (AGS3-like, C. elegans))
- Gramd2b (GRAM domain containing 2B)
- Grm1 (glutamate receptor, metabotropic 1)
- Hmbox1 (homeobox containing 1)
- Hpcal1 (hippocalcin-like 1)
- Ift122 (intraflagellar transport 122)
- Igf1r (insulin-like growth factor I receptor)
- Igf2bp3 (insulin-like growth factor 2 mRNA binding protein 3)
- Il11ra1 (interleukin 11 receptor subunit alpha 1)
- Il11ra2 (interleukin 11 receptor subunit alpha 2)
- Itpr2 (inositol 1,4,5-triphosphate receptor 2)
- Kat6a (K(lysine) acetyltransferase 6A)
- Kpna4 (karyopherin subunit alpha 4)
- Krt28 (keratin 28)
- Krt36 (keratin 36)
- Ldha (lactate dehydrogenase A)
- Lin28b (lin-28 homolog B)
- Lipt2 (lipoyl(octanoyl) transferase 2 (putative))
- Lrrc8b (leucine rich repeat containing 8 family, member B)
- Mad2l1 (MAD2 mitotic arrest deficient-like 1)
- Map3k2 (mitogen-activated protein kinase kinase kinase 2)
- Mcm3ap (minichromosome maintenance complex component 3 associated protein)
- Mgat5 (mannoside acetylglucosaminyltransferase 5)
- Mllt10 (myeloid/lymphoid or mixed-lineage leukemia; translocated to, 10)
- Nck2 (non-catalytic region of tyrosine kinase adaptor protein 2)
- Ncoa3 (nuclear receptor coactivator 3)
- Nr4a1 (nuclear receptor subfamily 4, group A, member 1)
- Nrep (neuronal regeneration related protein)
- Pawr (pro-apoptotic WT1 regulator)
- Pax3 (paired box 3)
- Pear1 (platelet endothelial aggregation receptor 1)
- Pex11b (peroxisomal biogenesis factor 11 beta)
- Pir (pirin)
- Plac8 (placenta-specific 8)
- Pon2 (paraoxonase 2)
- Ppp1r10 (protein phosphatase 1, regulatory subunit 10)
- Prkag2 (protein kinase, AMP-activated, gamma 2 non-catalytic subunit)
- Pygo2 (pygopus 2)
- Ralgps1 (Ral GEF with PH domain and SH3 binding motif 1)
- Ranbp10 (RAN binding protein 10)
- Rbbp7 (retinoblastoma binding protein 7, chromatin remodeling factor)
- Rela (Rela proto-oncogene, NFKB subunit)
- Rgs1 (regulator of G-protein signaling 1)
- Rnd1 (Rho family GTPase 1)
- Rtca (RNA 3'-terminal phosphate cyclase)
- Samd4 (sterile alpha motif domain containing 4)
- Sdk1 (sidekick cell adhesion molecule 1)
- Sfi1 (Sfi1 homolog, spindle assembly associated (yeast))
- Sgms1 (sphingomyelin synthase 1)
- Siglec1 (sialic acid binding Ig-like lectin 1, sialoadhesin)
- Sipa1l2 (signal-induced proliferation-associated 1 like 2)
- Slc30a9 (solute carrier family 30 (zinc transporter), member 9)
- Slc39a1 (solute carrier family 39 (zinc transporter), member 1)
- Slc39a5 (solute carrier family 39 (metal ion transporter), member 5)
- Spaca1 (sperm acrosome associated 1)
- Speer4a1 (spermatogenesis associated glutamate (E)-rich protein 4A1)
- Tcf4 (transcription factor 4)
- Tfap2e (transcription factor AP-2, epsilon)
- Tgfbr3 (transforming growth factor, beta receptor III)
- Tgif1 (TGFB-induced factor homeobox 1)
- Tmeff1 (transmembrane protein with EGF-like and two follistatin-like domains 1)
- Tmod1 (tropomodulin 1)
- Tnfaip8l2 (tumor necrosis factor, alpha-induced protein 8-like 2)
- Tnfsf12 (tumor necrosis factor (ligand) superfamily, member 12)
- Trub1 (TruB pseudouridine (psi) synthase family member 1)
- Tshb (thyroid stimulating hormone, beta subunit)
- Upf2 (UPF2 regulator of nonsense transcripts homolog (yeast))
- Usp38 (ubiquitin specific peptidase 38)
- Usp42 (ubiquitin specific peptidase 42)
- Vdac2 (voltage-dependent anion channel 2)
- Vps54 (VPS54 GARP complex subunit)
- Zc3h7b (zinc finger CCCH type containing 7B)
- Zfp511 (zinc finger protein 511)
